# autosomal dominant centronuclear myopathy

Organism: Homo sapiens
Source: Rat Genome Database disease ontology annotations
Evidence codes: IAGP association of genotype and phenotype

A centronuclear myopathy that has material basis in autosomal dominant inheritance.

Genes annotated directly (6):
- DNM2 (dynamin 2): IAGP from ClinVar; IAGP from ClinVar PMID:16199547; IAGP from ClinVar PMID:16227997; 7 more
- MTM1 (myotubularin 1): IAGP from ClinVar PMID:25741868
- MTMR14 (myotubularin related protein 14): IAGP from ClinVar PMID:17008356; IAGP from ClinVar PMID:25741868; IAGP from ClinVar PMID:28492532
- MYF6 (myogenic factor 6): IAGP from ClinVar PMID:17576681; IAGP from ClinVar PMID:25741868; IAGP from ClinVar PMID:28492532
- RYR1 (ryanodine receptor 1): IAGP from ClinVar PMID:25658027; IAGP from ClinVar PMID:28492532
- TTN (titin): IAGP from ClinVar PMID:25589632

Further genes annotated to more specific terms (1):
CCDC78

Identifier: DOID:0111217
Synonyms: AD-CNM
Parent terms: is a autosomal dominant disease; is a centronuclear myopathy
Child terms with annotated genes: centronuclear myopathy 1 (4); centronuclear myopathy 4 (1)
